# RERE

Organism: Homo sapiens
Source: Harmonizome dataset Pathway Commons Protein-Protein Interactions
Set type: interacting protein
Association: protein-protein associations from low-throughput or high-throughput protein-protein interaction data
Measurement: association by data aggregation

arginine-glutamic acid dipeptide (RE) repeats. This gene encodes a member of the atrophin family of arginine-glutamic acid (RE) dipeptide repeat-containing proteins. The encoded protein co-localizes with a transcription factor in the nucleus, and its overexpression triggers apoptosis. A similar protein in mouse associates with histone deacetylase and is thought to function as a transcriptional co-repressor during embryonic development. Multiple transcript variants encoding different isoforms have been found for this gene. [provided by RefSeq, Jul 2008] (NCBI Entrez Gene Database, 473)

Genes (117):
ACADM, ADH5, ADNP, ALG13, ARID4A, ARID4B, ARID5B, ATN1, BBX, BCL11A, BCL11B, BEND3, BRMS1, BRMS1L, CBFA2T2, CDK2AP1, CDK2AP2, CDYL, CHD3, CHD4, CSNK2A1, CSNK2B, CTBP1, DNTTIP1, ECM1,
EFEMP1, EFEMP2, EHMT1, EHMT2, ELAVL1, EMSY, ESD, GATAD1, GATAD2A, GATAD2B, GSE1, H3C15, HDAC1, HDAC2, HDIP1, HMG20A, HMG20B, IDH2, IKZF1, IKZF2, ING1, ING2, KAT6A, KAT7, KDM1A,
KDM5A, KPNA1, KPNA3, KPNA4, KPNA6, KRTAP4-12, LZTR1, MBD2, MBD3, MIDEAS, MIER1, MIER2, MIER3, MTA1, MTA2, MTA3, NR2E1, PFDN2, PFDN5, PFDN6, PHF12, PHF21A, PLSCR1, PRRC2A, PRRC2B,
PSMA3, PWWP2A, RB1, RBBP4, RBBP7, RBFOX2, RCOR1, RCOR2, RCOR3, RREB1, SAP130, SAP30, SAP30L, SIN3A, SIN3B, SINHCAF, SUDS3, SUMO2, TBL1XR1, TLE1, TNRC18, TRERF1, TRIM22, TRIP6, TRMT61A,
UBC, VBP1, VIM, WDR5, WIZ, ZBTB2, ZMYM2, ZMYM3, ZMYND8, ZNF217, ZNF512B, ZNF516, ZNF521, ZNF592, ZNF609, ZNF687, ZNF827

Link: http://www.ncbi.nlm.nih.gov/gene/473
